Organism: Mus musculus
Source: miEAA, GO Annotations indirect mature

microRNAs (3):
mmu-miR-301b-3p, mmu-miR-672-5p, mmu-miR-19b-3p

microRNA set: mitotic sister chromatid cohesion, centromeric (GO:0071962)
